Organism: Homo sapiens
Source: ChEA3 tissue library, lymphatic
Content: genes co-expressed with the factor in samples of this tissue

Co-expressed genes (300):
SCAF1, PAK4, PIP5K1C, GSK3A, MED25, SDF4, MLLT1, SH3GL1, SCAMP4, ZNF512B, ZDHHC8, SOX12, KHSRP, NACC1, STRN4, AP3D1, ZFAND3, ZNF598, DAP, NCLN, IRAK1, VARS1, PRKCSH, PLPPR2, SIN3B,
ANKRD13B, PTBP1, ZYX, CDC42EP1, MYPOP, RTN4, DMWD, PTDSS2, CACTIN, ARHGDIA, UBALD1, CSNK1E, ZNF787, TMEM214, BAG6, PI4K2A, CARM1, HSF1, ZNF579, SLC39A13, PRRC2A, RP11-443P15.2, UPF1, SPATA25, SLC2A4RG,
NSMF, GTPBP2, ENG, AGRN, PGAP6, RCN3, TMEM63B, CCDC9B, KLHL21, SLC38A10, GNB1, BICRA, BCL9L, BOP1, FIZ1, KLF16, INF2, BTBD2, SPINDOC, RAB11FIP3, AKT1S1, GPC1, ECE1, RP11-989E6.13, HMGA1,
SKI, MOGS, KIAA2013, ZC3H7B, REXO1, SMG5, DLST, EN2, DOHH, GNA11, DVL3, BCAR1, LAMA5, PPDPF, TMEM158, POPDC3, AGPAT1, ZNF628, CCN2, HDGF, SYNPO, AP2A1, CEP170B, AC234582.2, DRD4,
SIGMAR1, NCKAP5L, ADAMTS7, HELZ2, RIN1, SRM, OAF, A3GALT2, GRINA, ESAM, CAPN15, TRAM2, NUMBL, MFSD12, MARVELD1, PEAR1, ABHD16B, MINK1, CBARP, PLCB3, IFNE, CLPTM1, PHC2, ARHGAP23, CENPB,
KDELR1, PPP1R13L, CPTP, PPP1R14B, DVL1, RHBDF1, POLRMT, NPLOC4, NFE2L1, GPR137, MGLL, FKBP1A, SCRIB, UCHL1, WDR5, CLUH, MEN1, SLC25A22, MAP3K11, MAP2K2, BRI3, TAF7L, ERF, PNPLA2, MAST2,
NOL6, PVR, CC2D1A, C1QTNF12, CLSTN1, COLGALT1, NES, UBQLN4, HPCAL1, TNFRSF12A, PIGQ, C1QTNF4, FOXP4, ZNF444, OSGIN1, LTBR, IGFBP4, PRPF19, FIBCD1, SETD1A, QSOX1, CSNK1D, NR2F6, MEIOB, C11orf91,
LTBP3, RANBP10, HGH1, GBX2, SERPINE1, PHLDA2, ENTR1, SH3RF3, FBXL6, SF3A2, KISS1, SLC9A1, TBC1D2, CKAP4, GIPC1, ANPEP, MTND6P3, NLGN2, PIK3R2, GRIN2D, RABL6, BSG, ANO7L1, NCOR2, DHX34,
SRF, SRXN1, ZNF703, TSR3, ZNF768, ENTREP3, MGAT4B, CTIF, PKD1P6, BMP1, SNPH, NTSR1, CHMP4B, B3GALT6, SLC45A1, FAM89B, CDC42EP2, COL13A1, SLC25A28, PPP1R37, PLAT, ITGB5, TNPO2, CTD-3162L10.5, PHRF1,
SLC25A23, ATAD3A, FAM120A, PTGES2, ZC3H18, C8orf82, IDUA, CTXN1, DNAJC11, CEBPB, BOK, NAV2, OGFR, RP11-958N24.1, HIRA, PRKACA, SYDE1, LRRC73, DOT1L, KMT2B, RUSC2, U2AF2, DUSP5P1, MIDN, PTMS,
GPR150, HNRNPAB, CERCAM, LRRC8A, GRN, GGN, CAPN2, TFE3, RTL8C, SLC52A2, TAF4, PCNX3, MTCH1, TNRC18, SGTA, ANKRD33, NME4, CCBE1, EHD2, TMEM259, TTYH3, MLXIP, NT5E, ABL1, SREBF1,
TRIP6, LOC440461, RFNG, VPS4A, SSBP4, CNOT12, IFNWP19, SH2D5, CIZ1, DHX33, RP11-566K11.2, KRT7, TMEM184B, SBNO2, CHERP, FZD2, TUBB2A, TM9SF4, RTL5, UBTD1, LMNA, MAP3K10, CTSA, GAL, ZNF865

Transcription factor: WIZ (WIZ zinc finger)
